# cellular protein modification process (GO:0006464)

Organism: Caenorhabditis elegans
Source: WormEnrichr library GO Biological Process AutoRIF Predicted zscore
Set type: genes predicted for the term from their co-expression with genes already linked to it

Genes (200):
egl-27, T05H4.11, peli-1, ptp-3, pqn-65, hmg-1.2, nlr-1, sup-37, F31A3.5, bed-1, hmr-1, hmp-1, ZK484.3, ags-3, F33E2.5, mbk-2, C16H3.3, atf-6, dip-2, F52D10.2, mab-20, let-526, zag-1, ceh-27, T23F11.4,
C05D9.7, sam-4, W03G11.4, unc-84, fbxc-51, vab-3, tag-294, ddr-2, syg-2, flcn-1, F20C5.6, F53B3.5, hel-1, lsy-2, daf-1, sdn-1, his-72, chd-3, F33G12.6, F46H5.2, C33A11.2, elks-1, let-19, F54D5.5, skr-21,
F58H1.5, F13C5.2, ceh-6, sax-3, madd-2, kal-1, T26C12.3, F38B7.3, lgl-1, jhdm-1, cdk-4, mig-2, gldi-4, csk-1, B0228.6, cfz-2, mig-10, F59C12.3, coh-1, gogo-1, rbr-2, sms-2, R02D5.1, igcm-3, F48F7.6,
set-19, vab-1, cdc-25.2, jmjd-2, asd-1, C34F6.9, ten-1, ceh-58, ksr-1, ced-11, EEED8.15, snx-27, dhhc-1, memb-1, dpff-1, swsn-7, dpy-22, lin-66, nsy-1, F52G3.1, sto-1, hrpa-1, mig-38, hst-6, egl-26,
goa-1, C52B9.8, cdl-1, sel-12, tres-1, grk-1, Y49A10A.2, unc-62, cdc-14, ebax-1, inx-3, tbx-2, cey-1, ncx-3, dsh-1, let-607, elof-1, ced-4, rgs-5, nfyb-1, cls-3, sor-1, swan-2, lgg-2, swsn-4,
chd-7, pbrm-1, T09B4.5, alr-1, T24B8.3, sorf-1, nova-1, rgs-1, K04B12.2, spat-3, apb-1, epn-1, K09F5.6, Y119C1B.10, C09E7.4, set-20, hil-3, lron-11, afd-1, W05H9.2, nhr-20, miz-1, cam-1, cst-1, epg-7,
sur-2, madf-2, pha-4, F35A5.8, baz-2, dct-1, ceh-20, arr-1, nhl-3, chdp-1, mec-8, K10C3.4, arrd-4, pqn-21, dpy-27, eya-1, daf-19, C05E11.3, F46H5.4, cbp-1, din-1, syd-2, zfp-1, ceh-86, let-418,
lsy-12, cnt-2, tsp-21, hmg-1.1, htz-1, lsy-22, nra-3, C06A6.2, tcl-2, gei-4, R04E5.8, bet-2, R09F10.3, efn-4, fox-1, tam-1, dpy-21, spc-1, ldb-1, epc-1, alg-2, bath-9, pkn-1, hpk-1, tol-1
